DDR2 (discoidin domain receptor tyrosine kinase 2)
Homo sapiens, KEA3, BioGRID 2021 library

Content: binding partners from BioGRID

Interacting proteins (20):
- CBLB (Cbl proto-oncogene B)
- CDC25B (cell division cycle 25B)
- CDH1 (cadherin 1)
- CDH2 (cadherin 2)
- CHORDC1 (cysteine and histidine rich domain containing 1)
- DMPK (DM1 protein kinase)
- ELAVL1 (ELAV like RNA binding protein 1)
- GOLT1B (golgi transport 1B)
- HAVCR1 (hepatitis A virus cellular receptor 1)
- HSP90AA1 (heat shock protein 90 alpha family class A member 1)
- NEK4 (NIMA related kinase 4)
- NTRK1 (neurotrophic receptor tyrosine kinase 1)
- PIK3CB (phosphatidylinositol-4,5-bisphosphate 3-kinase catalytic subunit beta)
- PTP4A3 (protein tyrosine phosphatase 4A3)
- RNF4 (ring finger protein 4)
- SHC1 (SHC adaptor protein 1)
- SRC (SRC proto-oncogene, non-receptor tyrosine kinase)
- TK1 (thymidine kinase 1)
- TST (thiosulfate sulfurtransferase)
- VIRMA (vir like m6A methyltransferase associated)
